microRNA set: CAGAAGA
Species: Mus musculus
Database: miEAA, miRBase Seed family mature

microRNAs (1):
mmu-miR-7007-5p
